Organism: Homo sapiens
Source: GenCC gene-disease validity submissions

Genes (1):
- AGPS (alkylglycerone phosphate synthase): definitive (autosomal recessive, ClinGen) PMID:7096336 PMID:8685243

Disease: alkylglycerone-phosphate synthase deficiency
Identifier: MONDO:0100274
